# GOBP_CEREBELLAR_GRANULAR_LAYER_DEVELOPMENT

Organism: Mus musculus
Source: MSigDB 2026.2.Mm, GO biological process

cerebellar granular layer development

Members (19):
- Faim2 (Fas apoptotic inhibitory molecule 2)
- Ophn1 (oligophrenin 1)
- Nrxn1 (neurexin I)
- Grid2 (glutamate receptor, ionotropic, delta 2)
- Ttbk2 (tau tubulin kinase 2)
- Kndc1 (kinase non-catalytic C-lobe domain (KIND) containing 1)
- Ulk1 (unc-51 like kinase 1)
- Ccdc134 (coiled-coil domain containing 134)
- Prox1 (prospero homeobox 1)
- Cbln1 (cerebellin 1 precursor protein)
- Kif14 (kinesin family member 14)
- Mdk (midkine)
- Wnt7a (WNT family member 7A)
- Nfix (nuclear factor I/X)
- Igsf3 (immunoglobulin superfamily, member 3)
- Serpine2 (serine (or cysteine) peptidase inhibitor, clade E, member 2)
- Cend1 (cell cycle exit and neuronal differentiation 1)
- Atp2b2 (ATPase, Ca++ transporting, plasma membrane 2)
- Nav2 (neuron navigator 2)

Exact source: GO:0021681
